# TRIM28 HEK293 hg19

Organism: Homo sapiens
Source: Enrichr library ENCODE TF ChIP-seq 2015
Set type: target genes near binding peaks of a transcription factor in ChIP experiments
Resource: http://genome.ucsc.edu/ENCODE/downloads.html

Genes (2000):
AAAS AAR2 AARS2 AASDH AASS ABCA17P ABCB7 ABCB8 ABHD13 ABHD2 ABHD5 ABRAXAS1 ABRAXAS2 ABT1 ACAD10 ACAD9 ACBD5 ACER3 ACKR3 ACOT13 ACOT9 ACP2 ACTL8 ACTR2 ACTR6
ADAMTSL1 ADD3 ADGRG6 ADK ADPRM ADPRS AGBL3 AGL AGTR1 AGTRAP AIMP2 AK9 AKAP12 AKAP9 ALCAM ALDH3A2 ALDH4A1 ALDOA ALG10B ALG14 ALG2 ALG3 ALG6 ALG8 ALS2
AMBRA1 AMZ2P1 ANAPC10 ANAPC16 ANGEL1 ANKRD1 ANKRD34A ANKRD39 ANKRD46 ANO8 ANTKMT ANXA4 AP1AR AP1G1 AP2A2 AP3B2 AP3M1 AP5S1 APAF1 APEH APOBEC3B APOBEC3H APTX AQP10 AQP4
AQR ARAP2 ARF4 ARFGAP3 ARFIP2 ARHGAP18 ARHGAP24 ARHGAP29 ARHGAP39 ARHGEF37 ARL1 ARL10 ARL13B ARL14EP ARL2BP ARL5B ARL6IP4 ARMH3 ARSK ARV1 ASAH2B ASB16-AS1 ASB8 ASF1A ASH2L
ASNSD1 ASTE1 ATAD5 ATF7IP ATF7IP2 ATG4C ATN1 ATP10D ATP2B4 ATP2C1 ATP5F1B ATP5MC1 ATP5MJ ATP5MK ATP5PO ATP6V1B2 ATP6V1C1 ATP6V1H ATR ATRN AURKAIP1 B3GLCT B4GALNT1 B4GALT4 B4GALT7
BAK1 BANF1 BAZ2B BBS10 BCAT2 BCL2L2 BCL2L2-PABPN1 BCLAF1 BCRP2 BDH2 BEX3 BEX4 BICDL3P BIRC3 BIRC5 BIVM BLOC1S3 BLZF1 BMP3 BMS1P4 BOLA1 BORCS7 BORCS7-ASMT BPGM BPNT1
BRAP BRCA1 BRF2 BRIP1 BRME1 BRMS1 BTBD10 BTD BUB3 BUD31 C10orf88 C11orf52 C11orf71 C12orf57 C12orf60 C14orf39 C17orf75 C19orf48P C1D C1orf115 C1orf54 C1QBP C3orf38 C3orf80 C4orf36
C5orf15 C5orf22 C5orf34 C5orf63 C6orf52 C6orf89 C7orf25 C9orf40 C9orf85 CABCOCO1 CALCRL CALM1 CALM2 CAMK1 CAMK1G CAPNS1 CARNMT1 CBLL1 CBY1 CC2D1A CCAR1 CCAR2 CCBE1 CCDC102B CCDC121
CCDC141 CCDC157 CCDC163 CCDC169 CCDC169-SOHLH2 CCDC174 CCDC180 CCDC186 CCDC191 CCDC25 CCDC28B CCDC34 CCDC47 CCDC51 CCDC8 CCDC80 CCDC85B CCDC87 CCN2 CCNB1 CCNG1 CCNJ CCSER1 CCT3 CCT6B
CD68 CDADC1 CDC123 CDC25B CDC25C CDC27 CDC37L1 CDC42EP4 CDC50A CDC5L CDC6 CDCA7 CDH2 CDIN1 CDIP1 CDIPT CDK12 CDK15 CDK20 CDK5RAP1 CDK5RAP3 CDK7 CDKL3 CDKN1A CDKN1B
CDO1 CDPF1 CDX2 CEBPA CENPE CENPH CENPO CENPQ CENPW CEP192 CEP250 CEP295 CEP55 CEP78 CEP97 CERT1 CES3 CFAP119 CFAP210 CFAP298 CFAP61 CFAP68 CFL1P1 CHCHD1 CHCHD2
CHD9 CHMP2B CHRAC1 CHTOP CIBAR1-DT CILK1 CIP2A CISD1 CKS1B CLCN4 CLDN1 CLDND1 CLHC1 CLIC4 CLN3 CLNS1A CLTA CLTB CMC1 CMTM3 CNIH1 CNIH4 CNOT2 CNOT9 CNRIP1
CNTD1 CNTLN CNTNAP2 COA1 COA3 COA5 COA6 COA7 COASY COG2 COG3 COG8 COIL COL12A1 COL21A1 COMMD2 COMMD6 COMMD9 COPS5 COPS7A COPS7B COQ10B COQ3 COQ4 COX10
COX11 COX14 COX4I1 COX7A2 COX7A2L COX7C COX8A CPAP CPE CPLANE1 CPNE4 CREB3L2 CREBL2 CREG1 CROT CRTC2 CRYZL1 CSDC2 CSDE1 CSNK1A1 CSNK1E CSPP1 CSTF1 CSTF2 CSTF3
CSTPP1 CTDSPL2 CTNNB1 CTPS1 CTR9 CTSL CUL2 CUL4A CUTA CWF19L1 CWF19L2 CYB561A3 CYB561D1 CYB561D2 CYB5B CYB5R4 CYP2F1 CYP39A1 CYP51A1 DAB1 DAB2 DANCR DBP DBT DCAF10
DCAF16 DCAF7 DCBLD2 DCDC1 DCK DCP1A DCP1B DCP2 DCPH1 DCTN5 DDA1 DDB1 DDI2 DDIAS DDX18 DDX19A DDX19B DDX20 DDX46 DDX54 DEF6 DEPDC1B DEPDC7 DEPP1 DGUOK
DHDDS DHX15 DHX38 DHX40 DHX57 DHX8 DIAPH1 DIAPH2 DIMT1 DIS3 DIS3L2 DLEU1 DLGAP5 DLL1 DLST DLX3 DMAC2 DMAP1 DMRT3 DNAH14 DNAH7 DNAI3 DNAJB12 DNAJB4 DNAJC11
DNAJC16 DNAJC2 DNAJC24 DNAJC28 DNAJC6 DNAJC7 DNAL1 DNLZ DNM1L DNMT3A DNPH1 DOCK4 DOK1 DPH5 DPH6 DPP9 DPY19L4 DPYSL3 DROSHA DSCAM DSCC1 DSG3 DSTYK DTL DTWD1
DUS2 DXO DYM DYNC1H1 DYNC1I1 DYNC2I1 DYNLT2B DYNLT3 DZIP3 EARS2 ECHDC1 EDEM2 EFCAB7 EFHD1 EFNB1 EHD3 EI24 EIF1AD EIF2B1 EIF2B3 EIF2S2 EIF3E EIF3G EIF3L EIF3M
EIF4G2 EIF5A EIPR1 ELAC2 ELOC ELSPBP1 EMC10 EMC2 EMC4 EMC8 EMC9 EME1 EMG1 ENO4 ENPEP ENTPD3-AS1 EOLA1 EOMES EPB41L5 EPC1 EPHX1 ERCC3 ERCC5 ERCC6 ERCC6L
ERCC6L2 ERG28 ERGIC2 ERI1 ERLIN1 ESCO1 ESM1 ESPL1 ESYT2 ETFA ETFBKMT ETS2 EXD2 EXO5 EXOSC1 EXOSC9 F5 FAAP24 FAHD1 FAIM FAM110A FAM124B FAM13A FAM161B FAM169A
FAM171B FAM174A FAM174B FAM174C FAM181B FAM185A FAM219B FAM227B FAM229B FAM24B FAM24B-CUZD1 FAM47E-STBD1 FANCG FARSA FASTKD2 FASTKD4 FASTKD5 FBXL9P FBXO28 FBXO7 FBXW5 FDPS FHIP2A FIG4 FILIP1
FITM2 FIZ1 FKBP15 FKBP3 FLJ35946 FLJ40852 FLT3 FMNL2 FNTA FOSL2 FPGT FPGT-TNNI3K FRA10AC1 FRG1 FRY FSBP FTCDNL1 FTO FTSJ1 FUNDC1 FYRD1 GABPB1 GABPB2 GAL3ST4 GALK2
GALNT5 GAPVD1 GAR1 GARS1 GASK1A GATAD2A GATC GBA1 GBF1 GBP2 GCA GCFC2 GCNT2 GDAP1 GEM GFM1 GFM2 GFRA1 GGA1 GGT1 GGTA1P GHITM GIN1 GINS1 GJA1
GJC1 GJC3 GLA GLB1L GLIPR1L1 GLIPR1L2 GLMN GLOD4 GLT8D2 GMFB GMNC GNAI3 GNAL GNAO1-AS1 GNG5 GON4L GORAB GOSR2 GPATCH3 GPHA2 GPN3 GPR27 GPR37 GPRASP3 GPRC5A
GPX8 GRN GRPEL2 GSDME GSTA4 GSTM3 GSTP1 GSTZ1 GSX1 GTF2B GTF2H1 GTF2H3 GTPBP3 GUCY1B1 GUK1 GUSB GUSBP11 H2AC16 H2AC25 H2AC8 H2AX H2BC11 H4C3 HACD3 HACE1
HADHA HADHB HAUS5 HAX1 HCFC2 HDAC2 HDAC8 HDHD2 HECW2 HELQ HELT HEMK1 HEMK2 HERC1 HERC5 HEXA-AS1 HIBADH HIBCH HIGD2A HIKESHI HIRIP3 HIVEP3 HLA-E HLCS HM13
HMGA1P7 HMOX1 HNRNPA1L2 HNRNPA2B1 HNRNPC HNRNPH1 HNRNPH2 HNRNPK HOXB9 HOXD11 HPS3 HPS5 HS1BP3 HSCB HSD17B11 HSD17B4 HSP90AB1 HSPA5 HSPA6 HSPA9 HUS1 IARS1 IDH1 IDH2 IER2
IER3IP1 IFI30 IFIH1 IFRD1 IFT122 IFT172 IFT38 IFT46 IFT56 IFT57 IFTAP IGFBP5 IGHMBP2 IKZF3 IL15 IL17RA IL17RB IL4I1 IMP3 IMPA1 IMPACT INO80B INO80B-WBP1 INO80D INPP5B
INTS10 INTS15 INTS5 INVS IPO4 IQGAP2 IRF2BPL IRF9 IRX3 ISG15 ISG20 ITGB1BP1 ITGB3BP ITSN2 JMJD1C JPX JUN KANSL2 KARS1 KAT7 KATNA1 KBTBD6 KBTBD7 KCTD18 KCTD20
KCTD21 KCTD5 KDM1A KDM5A KDM5C KHNYN KIAA1586 KICS2 KIF11 KIF20B KIF23 KIF2C KIFAP3 KIT KLHL14 KLHL28 KLHL7 KLRC2 KNL1 KPNA5 KPTN KRABD5 KRR1 KRT8 KXD1
KYAT1 LAGE3 LAMP1 LAMTOR2 LAPTM4A LARP4 LARS2 LAYN LDB3 LDHA LEF1 LEMD2 LENG8 LENG9 LETM2 LIAS LIG4 LIMA1 LIN28B LINC00265 LINC00486 LINC00921 LIPT1 LMAN1 LMAN2
LMBR1L LMBRD1 LMNB1 LMNTD1 LMO1 LOC100128398 LOC100129046 LOC100129518 LOC100129858 LOC100130238 LOC100130581 LOC100131551 LOC100132707 LOC100133311 LOC100133957 LOC100134713 LOC100287765 LOC100288974 LOC100289178 LOC100289361 LOC100379224 LOC100499484 LOC100505483 LOC100505648 LOC100505681
LOC100505715 LOC100506343 LOC100506649 LOC100506686 LOC100506713 LOC100506866 LOC100506930 LOC100506939 LOC100507240 LOC100507246 LOC100507250 LOC100507266 LOC100507373 LOC100507466 LOC100507564 LOC100507582 LOC100616668 LOC146336 LOC147727 LOC148189 LOC150776 LOC152225 LOC153910 LOC155060 LOC257358
LOC257396 LOC284385 LOC284408 LOC285629 LOC286190 LOC338739 LOC338758 LOC339803 LOC386758 LOC387723 LOC399815 LOC401588 LOC404266 LOC439990 LOC441177 LOC442421 LOC641467 LOC643923 LOC647323 LOC647979 LOC648809 LOC653653 LOC728558 LOC728613 LOC728752
LOC729013 LOC729506 LOC730101 LOC92249 LONRF2 LOX LOXL1 LPXN LRATD2 LRBA LRIF1 LRP2 LRRC20 LRRC49 LRRC59 LRRC8A LRRC8C-DT LRRC8D LRRFIP2 LRRIQ3 LRRTM2 LRRTM3 LSM3 LSM6 LTA4H
LTK LTO1 LTV1 LURAP1 LUZP6 LY6K LYAR LYPLA1 LYRM2 M6PR MAB21L1 MACROH2A2 MAGOH MAK16 MANEAL MAP3K13 MAP9 MAPK14 MAPK1IP1L MAPK8IP3 MAPKBP1 MAPT MARK3 MARS1 MAST4
MAT1A MATCAP1 MATCAP2 MBNL2 MCAT MCCC1 MCFD2 MCM10 MCM2 MCM3 MCTS2 MCUB MDFIC MDH2 MDN1 MDP1 MED18 MED21 MED23 MED30 MED4 MEF2D MEGF10 MEPCE METAP1D
METTL16 METTL18 METTL25 METTL3 METTL9 MGC2889 MIPEP MIPOL1 MIR100HG MIR1249 MIR2277 MIR3184 MIR374A MIR3928 MIR3936HG MIR423 MIR4470 MIR4505 MIR4519 MIR4521 MIR4645 MIR4707 MIR545 MIS18A MIS18BP1
MITD1 MITF MKRN1 MLF1 MLF2 MMAA MMADHC MMS22L MMUT MNAT1 MOB3A MOCOS MON1B MORF4L2 MORN2 MPHOSPH6 MPLKIP MPZL2 MRFAP1 MRM1 MRM3 MRPL10 MRPL16 MRPL19 MRPL21
MRPL24 MRPL27 MRPL30 MRPL38 MRPL39 MRPL44 MRPL45P2 MRPL51 MRPL55 MRPL9 MRPS14 MRPS16 MRPS21 MRPS26 MRPS27 MRPS30 MRPS31 MRPS33 MS4A8 MSANTD4 MSH2 MT1X MTARC2 MTERF3 MTERF4
MTF2 MTIF2 MTMR9 MTPN MTR MTRFR MUS81 MUTYH MXI1 MYO1B MYO6 MYOF MYPN MZT1 N4BP2L2 NAA16 NAA20 NAA25 NACA NAE1 NAGLU NAP1L1 NARS1 NARS2 NBPF3
NBR2 NCAM1 NCBP1 NCBP2 NCDN NCSTN NDFIP2 NDUFA10 NDUFA12 NDUFA9 NDUFAB1 NDUFAF1 NDUFAF6 NDUFB1 NDUFB4 NDUFB7 NDUFV1 NDUFV3 NEAT1 NECAP2 NEK11 NEK9 NELFA NEMF NEMP2
NEUROD4 NF2 NFE2L2 NFIA NFKB2 NFKBIB NHLRC3 NIP7 NIPA1 NIPAL1 NIT2 NKAPD1 NKIRAS1 NKIRAS2 NKX2-5 NME1 NME7 NMI NMNAT1 NOA1 NOAZFP NOC3L NOD1 NOL11 NOL6
NOL7 NOL9 NOP14 NOP2 NOP53 NOP58 NOSIP NPLOC4 NR1D1 NR1H2 NRBF2 NRG2 NRSN2 NRTN NSA2 NSG2 NSL1 NSUN3 NSUN4 NT5C NT5DC1 NTRK2 NUBPL NUCB1 NUDCD3
NUDT17 NUDT18 NUF2 NUP107 NUP43 NUP54 NUP85 NUP88 NUP98 NUSAP1 NXF1 ODF2L OFD1 OIP5 ORC3 OSGEP OSR2 OTUD3 OXR1 P3H4 P4HTM PABPC4 PAF1 PAICS PAIP2
PALB2 PANK2 PAQR3 PARK7 PARL PARN PARP3 PARP9 PBDC1 PCCA PCDH15 PCDH9 PCDHGB1 PCGF1 PCID2 PCM1 PCNA-AS1 PCYOX1 PCYT1A PDCD2 PDCD2L PDCL3 PDE1A PDE1B PDE4A
PDE4DIP PDE7B PDE8A PDK2 PDP2 PDSS2 PDXDC1 PDZRN3 PES1 PET117 PEX12 PEX13 PEX26 PFAS PFDN5 PGD PGK1 PHB2 PHLDA3 PHOSPHO2 PHOSPHO2-KLHL23 PHRF1 PHYH PIBF1 PIF1
PIGG PIGL PIGS PIH1D1 PIH1D2 PINK1 PIP5K1A PIPOX PKIG PLA2G4C PLA2G7 PLAAT3 PLCXD2 PLD1 PLD6 PLEKHG5 PLEKHM3 PLK1 PLPBP PLPP6 PLS1 PMS1 PMS2 PMVK PNKD
PNPO PNPT1 PNRC1 POC1B POC1B-GALNT4 POGLUT1 POGLUT2 POLE2 POLG2 POLR1C POLR2B POLR2C POLR2J4 POLR3C POLR3F POMT2 POP4 POP7 POT1 PPCS PPID PPIH PPIL1 PPIL3 PPIL6
PPOX PPP1R12A PPP1R2 PPP1R35 PPP2R1A PRAF2 PRCP PRECSIT PRELID2 PRELID3A PRH1-PRR4 PRKAB1 PRKAR1A PRKCSH PROCR PRORSD1P PRPF18 PRPF19 PRPF31 PRPF38B PRPSAP1 PRPSAP2 PRR11 PRR14 PRR14L
PRR34 PSMA3-AS1 PSMA5 PSMA6 PSMB2 PSMB4 PSMB5 PSMD6 PSMD8 PSME3 PSMG3 PSMG3-AS1 PSPC1 PSTPIP2 PTCD2 PTDSS2 PTGS2 PTP4A1 PTPN6 PTPRK PTRH1 PTRHD1 PUM1 PUS7L PWP1
PXT1 PYM1 PYROXD2 QARS QNG1 QTRT2 RAB14 RAB32 RAB9B RABEPK RAD18 RAD51 RAD51AP1 RAD54B RAET1K RALGAPB RAMAC RANBP2 RANGAP1 RANGRF RAPGEF6 RARS2 RASSF6 RBAK RBAK-RBAKDN
RBBP9 RBKS RBM14 RBM14-RBM4 RBM34 RBM4 RBM45 RBM8A RCHY1 RCN2 RDH14 RECQL REEP4 RETREG3 RFC1 RFTN2 RFXANK RGS5 RGS7 RHOJ RIF1 RIOK1 RLF RMI1 RNASEH2A
RNASEK RNASEK-C17orf49 RNASET2 RND3 RNF121 RNF138 RNF149 RNF181 RNF182 RNF185 RNF207 RNF216 RNF216P1 RNF220 RNF25 RNF43 RNFT2 RNGTT RNMT RNPS1 RNU11 ROPN1L ROR2 RP1-177G6.2 RPA2
RPAP1 RPAP2 RPF2 RPGR RPL10A RPL11 RPL13 RPL21 RPL21P28 RPL23A RPL29 RPL3 RPL35 RPL36 RPL36A RPL36A-HNRNPH2 RPL37A RPL39L RPL5 RPL6 RPLP0 RPPH1 RPRD1B RPS13 RPS14
RPS15 RPS20 RPS27 RPS3A RPS4X RPS8 RPSA RPTOR RRAGA RRN3 RRP15 RRP1B RRS1 RSAD1 RSL24D1 RSPH4A RSRC2 RSRP1 RTL8C RTTN RUSF1 RWDD1 RWDD2B S100A13 SAFB
SAFB2 SAMM50 SART1 SASS6 SAYSD1 SC5D SCAMP3 SCAND3 SCARNA2 SCCPDH SCGB1D2 SCO1 SCRN3 SDAD1 SDC2 SDF2 SDHAF1 SDHAF4 SDHC SDHD SDSL SEC13 SEC22B SEC23B SEC23IP
SEC24C SECISBP2 SELENOH SEM1 SEPTIN7P2 SERPINI1 SETD1A SETD9 SETDB1 SF3A2 SF3A3 SFSWAP SFT2D2 SGF29 SGMS2 SGO2 SGSM3 SGTA SH2D5 SH3BGR SH3BGRL3 SH3GLB1 SH3RF2 SHQ1 SIGMAR1
SIKE1 SIRT4 SIRT6 SKA1 SKA3 SKIC8 SLAIN1 SLC16A14 SLC25A15 SLC25A16 SLC25A19 SLC25A27 SLC25A51 SLC25A53 SLC26A6 SLC27A6 SLC2A12 SLC30A6 SLC30A9 SLC35A3 SLC35A5 SLC35B4 SLC35F2 SLC35F5 SLC60A2
SLC7A11 SLC9A2 SLF2 SLITRK6 SLTM SMARCAL1 SMARCD2 SMDT1 SMG8 SMG9 SMIM26 SMIM43 SMIM8 SMU1 SMYD5 SNAP47 SNAP91 SNAPC1 SNAPC3 SNHG15 SNORA24 SNORA78 SNRPA1 SNRPB2 SNRPD2
SNU13 SNX10 SNX15 SNX19 SNX3 SOAT1 SOSTDC1 SOX9 SP3 SP5 SPAG16 SPAG4 SPAG8 SPARC SPATA20 SPATA4 SPATA7 SPATS2 SPCS2 SPEF2 SPINT2 SPMIP10 SPOP SPRYD4 SPRYD7
SPTY2D1 SRFBP1 SRP14 SRP9 SRSF10 SRSF4 SRSF7 SS18L2 SSB SSBP1 SSR3 SSU72 ST13 ST20 ST6GALNAC2 STAC STAM STAM2 STAMBPL1 STAT1 STIL STK11IP STK16 STK35 STK36
STK38L STMP1 STOML2 STOX2 STPG2 STRADA STRAP STX16 STX16-NPEPL1 STX18 STX6 STX7 STXBP4 STYK1 STYXL1 SUCLG1 SUCO SUGT1P3 SULF1 SULF2 SULT1C2 SUMF2 SUPT6H SUPT7L SURF6
SYAP1 SYNDIG1 SYNJ2BP SYNJ2BP-COX16 SYNM SYNPO2 SYS1 SYS1-DBNDD2 SYTL1 TAB1 TACO1 TADA1 TAF13 TAF1B TAF2 TAF6 TAF9B TAGLN2 TALDO1 TAMM41 TARBP1 TARDBP TARM1 TARS2 TATDN2
TATDN3 TBC1D19 TBC1D22A TBC1D23 TBC1D5 TBC1D8B TBCB TCAIM TCEAL9 TCIM TCP11L1 TDP2 TEF TEFM TEN1 TEN1-CDK3 TERF2IP TEX10 TEX9 TFG TFIP11 TGFB2 TGOLN2 THADA THAP1
THAP6 THAP9 THEM6 THOC1 THOC5 THRAP3 THSD1P1 THUMPD3 TIA1 TIAL1 TICRR TIGAR TIGD4 TIMM10B TIMM17A TIMM17B TIMM21 TIMM22 TIMM8B TIMM9 TIMMDC1 TIMP1 TIPIN TKFC TM9SF4
TMEM101 TMEM106C TMEM115 TMEM126A TMEM126B TMEM132E-DT TMEM14C TMEM18 TMEM184C TMEM192 TMEM222 TMEM223 TMEM231 TMEM243 TMEM250 TMEM267 TMEM33 TMEM41A TMEM41B TMEM51 TMEM51-AS1 TMEM62 TMEM68 TMEM72 TMEM87A
TMTC3 TMX1 TMX3 TNFRSF1A TNS1 TOMM20L TOMM22 TOMM6 TOPORS TOR1AIP2 TOR3A TP53TG1 TPD52L1 TPD52L2 TPGS2 TPR TPRKB TPST1 TRAFD1 TRAK2 TRAM1 TRAPPC2 TRAPPC3 TRAPPC4 TRIAP1
TRIB1 TRIM25 TRIM3 TRIM59 TRIOBP TRIP4 TRMT10C TRMT61B TRNAU1AP TRNT1 TRPM7 TRUB1 TRUB2 TSC1 TSC22D3 TSFM TSHZ2 TSLIG3A TSN TSPAN4 TSPAN6 TSPYL4 TSR2 TTC1 TTC14
TTC23 TTC23L TTC27 TTC31 TTC32 TTK TTLL5 TUBA1A TUBD1 TUBE1 TUBG1 TUBG2 TUBGCP3 TUFT1 TUT1 TWF1 TXN2 TXNDC12 TXNIP TYK2 TYW1B U2SURP UBE2D4 UBE2I UBE2K
UBE2V2 UBE3B UBLCP1 UBOX5 UBR4 UBTF UBXN1 UBXN4 UCHL3 UCHL5 UEVLD UGT3A2 UGT8 ULBP1 ULK4 UMPS UNC50 UNC5B UQCC2 UQCC3 UQCC6 UQCRH UQCRQ URGCP USO1
USP1 USP11 USP39 USP44 USP48 USP53 USP8 USPL1 UTP25 UTP6 VCAN VDAC3 VEZT VGLL4 VIPAS39 VMA21 VPS13B VPS25 VPS29 VPS33A VPS50 VPS51 VPS53 VRK3 VTA1
VTI1A VWA5B1 WAC WARS2 WASHC4 WDFY1 WDR19 WDR31 WDR33 WDR43 WDR54 WDR55 WDR7 WDR73 WDR83OS WDR89 WHAMM WLS WRNIP1 XKR8 XKRX XPC XPO5 XPR1 XRN1
XRRA1 XTBD1 XYLB YAE1 YARS2 YIPF3 YIPF5 YTHDC2 YTHDF2 YWHAE ZBED11 ZBED3 ZBED5 ZBTB11 ZBTB26 ZBTB41 ZBTB49 ZC3H10 ZC3H11A ZC3H4 ZC3H6 ZC3HC1 ZCCHC12 ZCCHC4 ZDHHC24
ZDHHC6 ZDHHC7 ZFAND4 ZFHX2 ZFHX4 ZFP1 ZFP14 ZFP37 ZFP64 ZFP69 ZFYVE9 ZIC5 ZKSCAN4 ZKSCAN8 ZMAT4 ZMAT5 ZMPSTE24 ZMYM1 ZMYM6 ZNF121 ZNF136 ZNF138 ZNF14 ZNF143 ZNF155
ZNF165 ZNF174 ZNF182 ZNF211 ZNF221 ZNF224 ZNF226 ZNF24 ZNF248 ZNF25 ZNF256 ZNF264 ZNF273 ZNF280C ZNF284 ZNF285 ZNF286B ZNF3 ZNF300 ZNF32 ZNF337 ZNF350 ZNF354A ZNF408 ZNF416
ZNF420 ZNF431 ZNF441 ZNF451 ZNF461 ZNF470 ZNF484 ZNF490 ZNF500 ZNF501 ZNF512 ZNF527 ZNF544 ZNF551 ZNF562 ZNF563 ZNF564 ZNF566 ZNF569 ZNF571 ZNF575 ZNF582 ZNF585A ZNF585B ZNF586
ZNF589 ZNF593 ZNF594 ZNF614 ZNF624 ZNF625 ZNF625-ZNF20 ZNF627 ZNF628 ZNF638 ZNF644 ZNF649 ZNF674 ZNF682 ZNF684 ZNF696 ZNF700 ZNF704 ZNF738 ZNF74 ZNF75D ZNF766 ZNF770 ZNF772 ZNF776
ZNF79 ZNF790 ZNF791 ZNF799 ZNF81 ZNF83 ZNF830 ZNF837 ZNF850 ZNF875 ZNF878 ZNF91 ZNF93 ZNHIT2 ZNHIT6 ZRANB2 ZSCAN12 ZSCAN16 ZSCAN9 ZSWIM2 ZSWIM7 ZUP1 ZW10 ZWILCH ZWINT
